Organism: Caenorhabditis elegans
Source: WormBase phenotype annotations

Genes whose perturbation gives this phenotype (1):
- dpy-23 (AP-2 complex subunit mu): (allele) WB:WBVar00143530; (allele) WB:WBVar00146313

Phenotype: head swollen
The most anterior portion of the animal appears bloated or distended.
Identifier: WBPhenotype:0000323
Parent terms: is a head morphology variant
